Organism: Rattus norvegicus
Source: Gene Ontology annotations
Aspect: biological process
Evidence codes: IBA biological aspect of ancestor; IDA direct assay; IEA electronic annotation; ISO sequence orthology

Genes annotated directly (1):
- Plcz1 (phospholipase C, zeta 1): involved in, IDA PMID:18322275; IBA; IEA; ISO

GO term: positive regulation of cytosolic calcium ion concentration involved in egg activation
The process that increases the concentration of calcium ions in the cytosol after fertilization or the physiological activation of an egg.
Identifier: GO:0060470
Synonyms: elevation of cytosolic calcium ion concentration involved in egg activation
Parent terms: is a positive regulation of cytosolic calcium ion concentration; part of egg activation
